Myocardial Ischemia
Homo sapiens, Harmonizome dataset DisGeNET Gene-Disease Associations

Link: https://www.disgenet.org/browser/0/1/0/C0151744
Set type: disease
Association: gene-disease associations curated from genetic association studies
Measurement: genetic association by data aggregation from genome-wide association and other genetic association studies

Genes (702):
A1CF, ABCA1, ABCB1, ABCC6, ABCC8, ABCC9, ABCG1, ABO, ABRAXAS2, ACACA, ACE, ACE2, ACOT2, ACTB, ACVR1B, ADAMTS13, ADH1B, ADH1C, ADIPOQ, ADM, ADM2, ADORA1, ADORA2A, ADORA2B, ADRB1,
ADRB2, AGER, AGT, AGTR1, AGXT2, AHR, AHSA1, AHSG, AIMP2, AIRE, AK1, AKR1B1, AKT1, AKT2, ALB, ALDH2, ALDH6A1, ALDOA, ALKBH5, ALOX15, AMH, AMIGO2, AMPD1, ANGPT1, ANGPT2,
ANPEP, ANXA1, ANXA5, APLN, APLNR, APLP2, APOA1, APOA5, APOB, APOC3, APOE, APRT, ARC, AREG, ARG2, ARRB2, ASIC3, ASIP, ASPA, ASPM, ATF4, ATF6, ATG5, ATM, ATP1A1,
ATP2B1, ATP5PF, ATXN1, AXIN2, BAX, BCL2, BCL3, BDKRB2, BDNF, BHLHE40, BIRC5, BMAL1, BMP2, BMS1, BRD2, BTBD8, C1QB, C3, C5, CACNA2D2, CAD, CALCA, CALCR, CALR, CAMK2D,
CANX, CASP3, CAT, CCHCR1, CCL2, CCL20, CCL22, CCL3, CCL4, CCL4L1, CCL4L2, CCN1, CCN2, CCND1, CCND2, CCR2, CCR5, CD14, CD34, CD36, CD38, CD40, CD40LG, CD68, CDH2,
CEBPA, CEBPD, CERS1, CES3, CETP, CHD9, CHDH, CHI3L1, CHIT1, CHRNA4, CIRBP, CLEC10A, CLEC7A, CNR1, COL18A1, COL5A2, COMT, COX4I1, COX4I2, COX5B, COX8A, CPT1B, CREG1, CRK, CRP,
CRYAB, CS, CSF3, CSN2, CTNNB1, CTSC, CTSD, CTTNBP2, CX3CL1, CXCL10, CXCL12, CXCL2, CXCR4, CYBA, CYGB, CYP19A1, CYP2B6, CYP2C19, CYP2C9, CYP2D6, CYP2J2, CYP2R1, CYP3A4, CYSLTR1, DCN,
DDAH1, DDIT4, DES, DESI1, DIAPH1, DLAT, DLL4, DMD, DNM1L, DPP4, DUSP1, DUSP6, EDIL3, EDN1, EDNRA, EDNRB, EEF2, EGF, EGFR, EGLN1, EGR1, EGR2, EHMT1, EIF2A, EIF2AK3,
EIF2AK4, EIF4E, EIF4EBP1, EIF4G1, EIF5A, ELN, ENDOG, ENPP1, ENSA, ENTPD1, EPAS1, EPHB4, EPHX1, EPHX2, EPO, EPRS1, ERBB2, ERBB3, ESR1, ETV7, F10, F2, F2RL1, F3, F5,
FABP3, FABP4, FABP5, FBN1, FDPS, FEV, FEZ2, FGB, FGF1, FGF2, FGF23, FGF4, FN1, FOXC1, FOXO1, FOXO3, FOXP3, FSD1, FSD1L, FUNDC1, FXYD1, GABPA, GATA4, GATM, GBP2,
GCG, GCH1, GCKR, GCLC, GCLM, GDE1, GDF1, GDF10, GDF11, GDF15, GFAP, GGPS1, GGT1, GGTLC3, GHR, GHRL, GHSR, GJA1, GJA4, GK, GLO1, GLP1R, GMFG, GNA12, GNLY,
GORASP1, GPLD1, GPT, GRAP2, GRK2, GSK3B, GSTA1, GSTM1, GSTM2, GSTP1, GSTT1, GYG1, HADHA, HBA1, HBA2, HDAC4, HECTD1, HES1, HFE, HGF, HIF1A, HIVEP2, HK1, HK2, HLA-DRB1,
HLA-E, HMGB1, HMGCS2, HMOX1, HSD17B13, HSPA1A, HSPA2, HSPA4, HSPA5, HSPA9, HSPB1, HSPB2, HSPB3, HSPB6, HSPD1, ICAM1, ID1, ID3, IDO1, IFNG, IFNGR1, IFRD1, IGF1, IGF2, IGF2R,
IGFBP1, IGFBP3, IGFBP7, IL10, IL17A, IL18, IL18BP, IL1A, IL1B, IL1RN, IL2, IL23A, IL33, IL37, IL4, IL6, IL6ST, ILK, INS, INSRR, IRF1, IRF2BP2, ISYNA1, ITGAX, ITLN1,
JAK2, JAZF1, JUNB, KCNH2, KCNJ11, KCNJ8, KCNK2, KCNMB1, KCNQ3, KDR, KEAP1, KIT, KITLG, KL, KLF10, KLF15, KLF4, KLK1, KLK4, KMT2A, KNG1, LCN2, LCT, LDHA, LDLR,
LEPR, LGALS3, LIN28A, LIPC, LONP1, LOX, LPA, LPL, LRPPRC, LTA, LTC4S, MANF, MAP1LC3B, MAP2K3, MAP3K8, MAPK1, MAPK10, MAPK14, MAPK3, MAPRE1, MB, MBL2, MCF2L2, MCM6, MCU,
MED23, MEF2A, MEOX2, MFAP1, MFN1, MFN2, MIF, MMP14, MMP3, MMP7, MMP9, MOK, MPI, MPO, MPRIP, MRC1, MRTFA, MSN, MSRA, MSX2, MT-CO2, MT-ND2, MTHFR, MTOR, MTTP,
MX1, MYOM1, NBN, NCAM1, NEDD4, NFE2L2, NFKBIA, NGB, NGF, NHS, NLRP2, NLRP3, NMU, NOD1, NOS1, NOS2, NOS3, NOTCH1, NOTCH3, NPC1L1, NPHS2, NPPA, NPPB, NPR1, NPTN,
NR1H3, NR4A1, NTRK2, NUCLEOLIN, NUDT1, OGG1, OLR1, OPA1, OXCT1, P2RX3, P2RX4, P2RX7, P2RY11, P2RY12, P4HB, PADI2, PAPPA, PCSK9, PCYT1A, PDE4B, PDHA1, PDK4, PDLIM5, PEBP1, PECAM1,
PENK, PER2, PFKFB3, PFKM, PGF, PGM1, PHLPP1, PIAS1, PIK3CA, PIK3CB, PIK3CD, PIK3CG, PIM1, PLA2G2A, PLA2G6, PLA2G7, PLCD1, PLG, PLIN5, PLN, PNPLA3, POC1A, POLDIP2, POMC, PON1,
PPAN, PPAN-P2RY11, PPARA, PPARG, PPARGC1A, PPAT, PPID, PPIF, PPIG, PPM1B, PPP1R15A, PPP2CA, PPP3R1, PRDX1, PRDX6, PRKAA1, PRKAA2, PRKAB1, PRKCA, PRKCB, PRKCD, PRKCE, PROC, PROM1, PRRT2,
PRSS23, PSMB5, PTEN, PTGS2, PTPN11, PTPN2, PTPN22, PTPRA, PYGB, PYGM, RAB12, RAB1B, RAB5A, RAB7A, RAB9A, RAD51B, RALBP1, RAMP2, RCAN1, RELA, RELB, REN, RETN, RGCC, RGS6,
RHOC, RIPK3, RLN2, RLN3, RMDN3, RNF19A, ROPN1L, ROS1, RPL17, RSAD2, RTN1, RUNX1, RXRG, RYR2, S100A12, S100A6, S100A8, S100G, SAA1, SAA2, SAMM50, SCD, SCG2, SCN5A, SCN9A,
SELE, SELENBP1, SELL, SELP, SEMA3A, SENP1, SENP3, SERPINA1, SERPINA5, SERPINB2, SERPINE1, SERPINF1, SETD2, SFRP4, SFTPD, SHBG, SHH, SIRT1, SIRT3, SIRT4, SIRT7, SLC22A6, SLC22A8, SLC23A1, SLC29A1,
SLC33A1, SLC35G1, SLC5A1, SLC5A2, SLC6A6, SLC6A8, SLC8A1, SLC9A1, SLN, SMUG1, SNAP23, SNAP25, SOAT1, SOCS3, SOD2, SOD3, SOSTDC1, SPARC, SPHK1, SPP1, SRXN1, STAT1, STAT3, STAT5A, STAT6,
STS, STX1A, SULT1A1, SUV39H1, SYT1, TAB1, TAB3, TAGLN, TAGLN2, TAP1, TCF7L2, TCP1, TEAD1, TELO2, TFEB, TFPI, TFRC, TGFB1, TGFB2, THBD, TLE4, TLE5, TLR2, TLR4, TM7SF2,
TMED2, TMIGD2, TMPO, TMSB4X, TNC, TNF, TNFRSF11B, TNFRSF1A, TNFRSF1B, TNNI3, TNNT2, TPO, TRAF1, TRAF3IP2, TRIB1, TRIM63, TRIP10, TRPM7, TRPV1, TSPO, TTN, TUBA1A, TUG1, TXN, TXNIP,
TXNL1, TXNRD1, TYMP, UCN, UCP2, UGCG, UGT1A1, UGT1A6, UQCRFS1, UTS2R, VAMP2, VCAM1, VCP, VDAC1, VEGFA, VEGFB, VLDLR, VPS51, VWF, WDHD1, WNK1, YAP1, ZC3H12A, ZEB1, ZFP36,
ZGLP1, ZNF202
